negative regulation of peptidyl-serine phosphorylation of STAT protein (GO:0033140)
Mus musculus, miEAA, GO Annotations indirect mature

microRNAs (2):
mmu-miR-19b-3p mmu-miR-301b-3p
